Organism: Gallus gallus
Source: miRDB v6.0
Method: targets predicted by MirTarget, scored from 50 to 100; a score above 80 is most likely real

Predicted targets, score 80 to 90 (156):
ACOX1 AFF3 AHCTF1 ALKAL2 ALPK3 AP1AR AP1M1 ARID1B ARPC2 ARRDC3 ASB13 ATL2 ATOH8 ATP12A B4GALT6 BAZ2B C11ORF24 C5orf24 CALN1 CAPN6 CCNC CCNJL CDC42EP3 CDCA2 CDCA7L
CEP128 CHIC1 CHKA CHST1 CLTC CNEP1R1 CNTD1 COL4A5 CPEB2 CPEB4 CSMD3 CXXC5 DCP1A DCX DDX3X DKK3 DNAAF9 DNAJB9 DUSP1 DUSP5 EPS8 ESYT2 EVI5 EZH2 FARP1
FEM1C FRY FXR1 GNAQ GNB5 GOLGA3 GOLGA5 GPAT3 GREM2 GSN HBS1L HDAC11 HEATR5B HERPUD2 HOXC12 HS6ST3 IBTK IQSEC1 ITGA6 JMY JOSD1 KIF5B KLHL29 LATS2 LIN54
LMBRD2 LOC107049580 LOC121106448 LOC419171 LRP12 LRRC66 LYST MFSD4A MIER3 MSANTD1 MTMR9 MYH9 NCSTN NKX2-3 NOX4 NR4A3 NSMF NUP50 ODR4 P4HA2 PARG PDE10A PDZD2 PHTF2 PIGA
PIK3CD PIK3R3 PITPNA PLCXD2 PLG PPM1E PPP1R13B PRKAR2B PTAR1 PTPRB PTPRO RAB11FIP1 RAB39A RAD21 RANBP3L RBM27 RCAN1 RGL1 RIC1 ROR1 SACK1F SCAF11 SEC16A SEMA3A SERPINF1
SERTAD2 SH3PXD2A SIK1 SKI SLC12A8 SLC25A29 SLC26A4 SLC30A7 SLC6A1 SMIM5 SSBP2 STAU1 SVIL SYPL1 TAFA1 TBL1XR1 TET2 TGIF1 TLL2 TRABD2B TRAF3 TRAM2 TRIO TRPC4AP UGP2
VPS54 WDFY3 XKR4 ZNF512B ZNF521 ZWILCH

Predicted targets, score 90 to 100 (134):
- SGMS2 (sphingomyelin synthase 2)
- FOXN2 (forkhead box N2)
- LRCH1 (leucine rich repeats and calponin homology domain containing 1)
- CUX1 (cut like homeobox 1)
- ERGIC2 (ERGIC and golgi 2)
- MPP1 (membrane palmitoylated protein 1)
- SMURF1 (SMAD specific E3 ubiquitin protein ligase 1)
- POLK (DNA polymerase kappa)
- LIMCH1 (LIM and calponin homology domains 1)
- HIVEP1 (human immunodeficiency virus type I enhancer binding protein 1)
- FAM135A (family with sequence similarity 135 member A)
- ITM2B (integral membrane protein 2B)
- BLTP1 (bridge-like lipid transfer protein family member 1bridge-like lipid transfer protein family member 1)
- BTG2 (BTG anti-proliferation factor 2)
- RNF141 (ring finger protein 141)
- ITGA8 (integrin subunit alpha 8)
- PAPD7 (poly(A) RNA polymerase D7, non-canonical)
- MGLL (monoglyceride lipase)
- PHF3 (PHD finger protein 3)
- HTR1D (5-hydroxytryptamine receptor 1D)
- ELK4 (ELK4, ETS transcription factor)
- PCDH7 (protocadherin 7)
- IQGAP2 (IQ motif containing GTPase activating protein 2)
- DMXL1 (Dmx like 1)
- PER2 (period circadian clock 2)
- ITPR1 (inositol 1,4,5-trisphosphate receptor type 1)
- RAB14 (RAB14, member RAS oncogene family)
- ATP2B4 (ATPase plasma membrane Ca2+ transporting 4)
- HIPK3 (homeodomain interacting protein kinase 3)
- PITPNM3 (PITPNM family member 3)
- HMBS (hydroxymethylbilane synthase)
- DCLK1 (doublecortin like kinase 1)
- TOB1 (transducer of ERBB2, 1)
- CDKL5 (cyclin dependent kinase like 5)
- AURKB (aurora kinase B)
- PCGF3 (polycomb group ring finger 3)
- DNAJC11 (DnaJ heat shock protein family (Hsp40) member C11)
- SCFD1 (sec1 family domain containing 1)
- SDC2 (syndecan 2)
- DUSP10 (dual specificity phosphatase 10)
- GTF3C3 (general transcription factor IIIC subunit 3)
- USP28 (ubiquitin specific peptidase 28)
- GRHL1 (grainyhead like transcription factor 1)
- YIPF4 (Yip1 domain family member 4)
- ARRDC4 (arrestin domain containing 4)
- KCTD7 (potassium channel tetramerization domain containing 7)
- AGO3 (argonaute 3, RISC catalytic component)
- SRPRA (SRP receptor alpha subunit)
- MINAR1 (membrane integral NOTCH2 associated receptor 1)
- GPR63 (G protein-coupled receptor 63)
- MAN2A1 (mannosidase alpha class 2A member 1)
- FBXW7 (F-box and WD repeat domain containing 7)
- BSDC1 (BSD domain containing 1)
- FCHO2 (FCH domain only 2)
- SHISA5 (shisa family member 5)
- SSFA2 (sperm specific antigen 2)
- MAP2K4 (mitogen-activated protein kinase kinase 4)
- PCMTD1 (protein-L-isoaspartate (D-aspartate) O-methyltransferase domain containing 1)
- PLEKHB2 (pleckstrin homology domain containing B2)
- RORA (RAR related orphan receptor A)
- ABCC4 (ATP binding cassette subfamily C member 4)
- ATP6V1B2 (ATPase H+ transporting V1 subunit B2)
- ADAM23 (ADAM metallopeptidase domain 23)
- FAM155A (family with sequence similarity 155 member A)
- RBPMS2 (RNA binding protein, mRNA processing factor 2)
- TBC1D12 (TBC1 domain family member 12)
- FNIP2 (folliculin interacting protein 2)
- GOLGA4 (golgin A4)
- PDZD8 (PDZ domain containing 8)
- COL24A1 (collagen type XXIV alpha 1 chain)
- KLF4 (Kruppel like factor 4)
- PDZK1P1 (PDZ domain containing 1 pseudogene 1)
- KLHL14 (kelch like family member 14)
- SLC24A3 (solute carrier family 24 member 3)
- SCN8A (sodium voltage-gated channel alpha subunit 8)
- REV3L (REV3 like, DNA directed polymerase zeta catalytic subunit)
- NEFH (neurofilament heavy polypeptide)
- DVL1 (dishevelled segment polarity protein 1)
- ADAM10 (ADAM metallopeptidase domain 10)
- PRSS12 (serine protease 12)
- OSBPL5 (oxysterol binding protein like 5)
- NPC1 (NPC intracellular cholesterol transporter 1)
- SESN3 (sestrin 3)
- ADAMTSL3 (ADAMTS like 3)
- CBLN3 (cerebellin 3 precursor)
- KAT2B (lysine acetyltransferase 2B)
- ASMTL (acetylserotonin O-methyltransferase like)
- SCNN1G (sodium channel epithelial 1 gamma subunit)
- LOC423499 (cell division cycle associated 4-like)
- PPP1R12A (protein phosphatase 1 regulatory subunit 12A)
- ACTC1 (actin alpha cardiac muscle 1)
- SYNJ1 (synaptojanin 1)
- EFR3A (EFR3 homolog A)
- ESRP2 (epithelial splicing regulatory protein 2)
- MYO1B (myosin IB)
- PCOLCE2 (procollagen C-endopeptidase enhancer 2)
- ZFC3H1 (zinc finger C3H1-type containing)
- NMUR1 (neuromedin U receptor 1)
- EXOC5 (exocyst complex component 5)
- UBE2W (ubiquitin conjugating enzyme E2 W (putative))
- PITPNM2 (phosphatidylinositol transfer protein membrane associated 2)
- FBXL17 (F-box and leucine rich repeat protein 17)
- QKI (QKI, KH domain containing RNA binding)
- ISCA1 (iron-sulfur cluster assembly 1)
- ST6GAL2 (ST6 beta-galactoside alpha-2,6-sialyltransferase 2)
- GRAMD3 (GRAM domain containing 3)
- FAM20C (FAM20C golgi associated secretory pathway kinase)
- B3GALT2 (beta-1,3-galactosyltransferase 2)
- BCL11A (BCL11 transcription factor A)
- DOCK9 (dedicator of cytokinesis 9)
- MMD (monocyte to macrophage differentiation associated)
- RAB23 (RAB23, member RAS oncogene family)
- ATP2A2 (ATPase sarcoplasmic/endoplasmic reticulum Ca2+ transporting 2)
- CPEB3 (cytoplasmic polyadenylation element binding protein 3)
- ZFYVE21 (zinc finger FYVE-type containing 21)
- KMT5B (lysine methyltransferase 5B)
- G3BP2 (G3BP stress granule assembly factor 2)
- GIT2 (GIT ArfGAP 2)
- NEFL (neurofilament, light polypeptide)
- APPL1 (adaptor protein, phosphotyrosine interacting with PH domain and leucine zipper 1)
- KRIT1 (KRIT1, ankyrin repeat containing)
- NBEAL1 (neurobeachin like 1)
- WWP2 (WW domain containing E3 ubiquitin protein ligase 2)
- FHIP2A (FHF complex subunit HOOK interacting protein 2A)
- SAV1 (salvador family WW domain containing protein 1)
- RAB3C (RAB3C, member RAS oncogene family)
- GPR180 (G protein-coupled receptor 180)
- TMF1 (TATA element modulatory factor 1)
- ATG14 (autophagy related 14)
- DAGLB (diacylglycerol lipase beta)
- ARMC1 (armadillo repeat containing 1)
- SCUBE3 (signal peptide, CUB domain and EGF like domain containing 3)
- PAX9 (paired box 9)
- ANKRD44 (ankyrin repeat domain 44)

Transcript models since retired from RefSeq, score 80 or more (144):
- XM_003641409
- XM_003641410
- XM_004936599
- XM_004938325
- XM_004940143
- XM_004940455
- XM_004941932
- XM_004941933
- XM_004942573
- XM_004942673
- XM_004942952
- XM_004943828
- XM_004945922
- XM_004945923
- XM_004949690
- XM_015274682
- XM_015274715
- XM_015275673
- XM_015275707
- XM_015275979
- XM_015276224
- XM_015276562
- XM_015276802
- XM_015276804
- XM_015276805
- XM_015276807
- XM_015276808
- XM_015277214
- XM_015277216
- XM_015277222
- XM_015277279
- XM_015277319
- XM_015277389
- XM_015277828
- XM_015277832
- XM_015277833
- XM_015278045
- XM_015278533
- XM_015278701
- XM_015278887
- XM_015278888
- XM_015278889
- XM_015279761
- XM_015280140
- XM_015280483
- XM_015280485
- XM_015280825
- XM_015280826
- XM_015280827
- XM_015280834
- XM_015281412
- XM_015281413
- XM_015281416
- XM_015281417
- XM_015281656
- XM_015281657
- XM_015281658
- XM_015282279
- XM_015282284
- XM_015282285
- XM_015282595
- XM_015282785
- XM_015282943
- XM_015282946
- XM_015282979
- XM_015282980
- XM_015283123
- XM_015283899
- XM_015284454
- XM_015284802
- XM_015284829
- XM_015284847
- XM_015284848
- XM_015284849
- XM_015284850
- XM_015284851
- XM_015284853
- XM_015285053
- XM_015285054
- XM_015285055
- XM_015285083
- XM_015285389
- XM_015285640
- XM_015286180
- XM_015286672
- XM_015286823
- XM_015287500
- XM_015288398
- XM_015288839
- XM_015288961
- XM_015289427
- XM_015289428
- XM_015289478
- XM_015289479
- XM_015289608
- XM_015289642
- XM_015289969
- XM_015290375
- XM_015291493
- XM_015291494
- XM_015291732
- XM_015292001
- XM_015292214
- XM_015292542
- XM_015292591
- XM_015292593
- XM_015292594
- XM_015292596
- XM_015293043
- XM_015293255
- XM_015293256
- XM_015293257
- XM_015293258
- XM_015293465
- XM_015293945
- XM_015294024
- XM_015294376
- XM_015294779
- XM_015295615
- XM_015295632
- XM_015295634
- XM_015295638
- XM_015295639
- XM_015295993
- XM_015296439
- XM_015296771
- XM_015296996
- XM_015297586
- XM_015298628
- XM_015298822
- XM_015298862
- XM_015298864
- XM_015299023
- XM_015299096
- XM_015299507
- XM_015299628
- XM_015300047
- XM_015300258
- XM_015300259
- XM_415449
- XM_417347
- XM_417655
- XM_421376
- XM_421964

microRNA: gga-miR-367
